TRAIL receptor activity
Homo sapiens, Gene Ontology annotations

Combining with the ligand TRAIL (tumor necrosis factor-related apoptosis-inducing ligand) and transmitting the signal from one side of the plasma membrane to the other to initiate apoptotic cell death.

Identifier: GO:0036463
Synonyms: tumor necrosis factor-related apoptosis-inducing ligand receptor
Parent terms: is a death receptor activity
Aspect: molecular function
Evidence codes: IBA biological aspect of ancestor; IDA direct assay

Genes annotated directly (1):
- TNFRSF10B (TNF receptor superfamily member 10b): enables, IDA (happens during defense response to tumor cell) PMID:28362429; IBA
